# Hypoparathyroidism

Organism: Homo sapiens
Source: Enrichr library Rare Diseases GeneRIF Gene Lists
Set type: genes associated with a disease
Resource: https://www.ncbi.nlm.nih.gov/gene/about-generif

Genes (78):
- UFD1 (ubiquitin recognition factor in ER associated degradation 1)
- SNAP29 (synaptosome associated protein 29)
- DRD2 (dopamine receptor D2)
- SOST (sclerostin)
- GCM2 (GCM transcription factor 2)
- CTLA4 (cytotoxic T-lymphocyte associated protein 4)
- DEL22Q11.2 (Chromosome 22q11.2 deletion syndrome, distal)
- MIR338 (microRNA 338)
- TBX3 (T-box transcription factor 3)
- PRODH (proline dehydrogenase 1)
- GNA11 (G protein subunit alpha 11)
- MAFB (MAF bZIP transcription factor B)
- RTL1 (retrotransposon Gag like 1)
- TBX5 (T-box transcription factor 5)
- IKZF2 (IKAROS family zinc finger 2)
- LDOC1 (LDOC1 regulator of NFKB signaling)
- PTPN22 (protein tyrosine phosphatase non-receptor type 22)
- DGCR6L (DiGeorge syndrome critical region gene 6 like)
- IL17A (interleukin 17A)
- COMT (catechol-O-methyltransferase)
- SLC25A1 (solute carrier family 25 member 1)
- PI4KA (phosphatidylinositol 4-kinase alpha)
- DUP22Q11.2 (Chromosome 22q11.2 microduplication syndrome)
- CASR (calcium sensing receptor)
- HOXD10 (homeobox D10)
- CXCR4 (C-X-C motif chemokine receptor 4)
- AIRE (autoimmune regulator)
- CELF2 (CUGBP Elav-like family member 2)
- VEGFA (vascular endothelial growth factor A)
- GNB1L (G protein subunit beta 1 like)
- FAM111A (FAM111 trypsin like peptidase A)
- RIOX2 (ribosomal oxygenase 2)
- FGF23 (fibroblast growth factor 23)
- JMJD1C (jumonji domain containing 1C)
- STX16 (syntaxin 16)
- KDM7A (lysine demethylase 7A)
- CTC1 (CST telomere replication complex component 1)
- DGCR8 (DGCR8 microprocessor complex subunit)
- SLC20A2 (solute carrier family 20 member 2)
- HADHB (hydroxyacyl-CoA dehydrogenase trifunctional multienzyme complex subunit beta)
- SLC2A3 (solute carrier family 2 member 3)
- GNAS (GNAS complex locus)
- RREB1 (ras responsive element binding protein 1)
- IL7 (interleukin 7)
- NLRP5 (NLR family pyrin domain containing 5)
- HIRA (histone cell cycle regulator)
- PARP1 (poly(ADP-ribose) polymerase 1)
- SHH (sonic hedgehog signaling molecule)
- GP1BB (glycoprotein Ib platelet subunit beta)
- VDR (vitamin D receptor)
- JAG1 (jagged canonical Notch ligand 1)
- AP2S1 (adaptor related protein complex 2 subunit sigma 1)
- ATP2A2 (ATPase sarcoplasmic/endoplasmic reticulum Ca2+ transporting 2)
- TBCE (tubulin folding cofactor E)
- DROSHA (drosha ribonuclease III)
- PTH1R (parathyroid hormone 1 receptor)
- ZDHHC8 (zDHHC palmitoyltransferase 8)
- TREX1 (three prime repair exonuclease 1)
- DGCR6 (DiGeorge syndrome critical region gene 6)
- RNASEH2B (ribonuclease H2 subunit B)
- EPO (erythropoietin)
- CRKL (CRK like proto-oncogene, adaptor protein)
- RTN4R (reticulon 4 receptor)
- TP63 (tumor protein p63)
- FLVCR2 (FLVCR choline and putative heme transporter 2)
- LRRK2 (leucine rich repeat kinase 2)
- PTH (parathyroid hormone)
- CHD7 (chromodomain helicase DNA binding protein 7)
- TBX1 (T-box transcription factor 1)
- GATA3 (GATA binding protein 3)
- FHL1 (four and a half LIM domains 1)
- TNFRSF11B (TNF receptor superfamily member 11b)
- HLA-A (major histocompatibility complex, class I, A)
- HIC2 (HIC ZBTB transcriptional repressor 2)
- BRAF (B-Raf proto-oncogene, serine/threonine kinase)
- MIR185 (microRNA 185)
- CXCL10 (C-X-C motif chemokine ligand 10)
- GABBR1 (gamma-aminobutyric acid type B receptor subunit 1)
